adenyl ribonucleotide binding
Candida parapsilosis CDC317, Gene Ontology annotations

Binding to an adenyl ribonucleotide, any compound consisting of adenosine esterified with (ortho)phosphate or an oligophosphate at any hydroxyl group on the ribose moiety.

Identifier: GO:0032559
Parent terms: is a adenyl nucleotide binding; is a purine ribonucleotide binding
Child terms with annotated genes: ATP binding (395); AMP binding (4); cAMP binding (1); ADP binding (2)
Aspect: molecular function
Further genes annotated only to more specific terms: 398
Evidence codes: IEA electronic annotation

Genes annotated directly (1):
- ATP1 (F1F0 ATP synthase subunit alpha): enables, IEA
